Gene list: PECAPJ49
Species: Homo sapiens
Database: Harmonizome dataset CCLE Cell Line Gene Mutation Profiles
Description: cell line derived from upper_aerodigestive_tract (Cancer Cell Line Encyclopedia)
Set type: cell line
Association: gene-cell line associations by mutation of gene in cell line
Measurement: gene mutation by hybrid capture sequencing

Genes (89):
ADAM12 ADAM17 ADAM28 ADAM32 ADAMTS19 ADGRG4 AFDN AKAP12 ALPK2 ARFGEF1 ARID1A AURKC BMPR2 CACNB2 CDK11B CDK18 CDKL5 CEP43 CHD1 CNTN6 COQ8A CREBBP CSMD3 CTBP2 DACH1
DMPK DNMT1 DRD2 EIF4E EP300 EPHA6 EXT1 FANCG FGFR3 FLI1 FN1 GRIA3 GUCY2C HIF1A ILK KAT6B KLK7 KMT2C MAF MAML3 MCM3AP-AS1 MECOM MLLT3 MYO18B NCAM1
NEK3 NFIA NOTCH1 NPAT NPM1 NPR1 NR1H2 PAX3 PDE4DIP PEAK1 PGR PIK3C2G PPP3R2 PREX2 PRKD1 PRKDC PRKG1 PTPRD RAD21 RALA RAPGEF2 RASA1 RECQL4 RNF130 RPS6KA5
RPS6KL1 STK31 TLK1 TLR4 TMEM123 TNFRSF10B TOP2B TP53 TRIO TRPS1 TSC2 TTBK1 TTN VEGFC
